microRNA set: GO0016407 acetyltransferase activity
Species: Homo sapiens
Database: miEAA, miRWalk GO mature

microRNAs (53):
hsa-miR-324-3p hsa-miR-18a-3p hsa-miR-30c-5p hsa-miR-106b-5p hsa-miR-150-5p hsa-miR-181a-5p hsa-miR-182-5p hsa-let-7b-5p hsa-miR-423-3p hsa-miR-26b-5p hsa-miR-100-5p hsa-miR-93-5p hsa-miR-16-5p hsa-miR-194-5p hsa-miR-615-3p hsa-miR-425-5p hsa-miR-335-5p hsa-miR-19a-3p hsa-miR-30a-3p hsa-let-7e-5p hsa-miR-9-5p hsa-miR-149-5p hsa-miR-1301-3p hsa-miR-200b-3p hsa-miR-98-5p
hsa-miR-340-5p hsa-miR-25-3p hsa-miR-877-3p hsa-miR-215-5p hsa-miR-429 hsa-miR-181d-5p hsa-miR-23b-3p hsa-miR-374a-5p hsa-miR-181b-5p hsa-miR-130b-5p hsa-miR-125b-5p hsa-miR-200c-3p hsa-miR-296-3p hsa-miR-590-3p hsa-miR-192-5p hsa-miR-32-5p hsa-miR-140-5p hsa-miR-124-3p hsa-miR-186-5p hsa-miR-769-5p hsa-miR-374b-5p hsa-miR-92a-3p hsa-miR-21-5p hsa-miR-103a-3p hsa-miR-1236-3p
hsa-miR-19b-3p hsa-miR-193b-3p hsa-miR-935
